GO term: RNA 2'-O-methyltransferase activity
Species: Aspergillus nidulans FGSC A4
Database: Gene Ontology annotations
Description: Catalysis of the reaction: S-adenosyl-L-methionine + RNA = S-adenosyl-L-homocysteine + RNA containing 2'-O-methylribonucleotide.
Identifier: GO:0062105
Parent terms: is a O-methyltransferase activity; is a RNA methyltransferase activity
Child terms with annotated genes: rRNA (uridine-2'-O-ribose)-methyltransferase activity (2); rRNA (guanosine-2'-O-ribose)-methyltransferase activity (1)
Aspect: molecular function
Evidence codes: IEA electronic annotation

Genes annotated directly (1):
- spb1 (rRNA methyltransferase spb1): enables, IEA

Further genes annotated to more specific terms (1):
- ANIA_10940 (uncharacterized protein)
